Organism: Mus musculus
Source: miEAA, GO Annotations indirect mature

microRNAs (12):
mmu-miR-202-5p, mmu-miR-129-5p, mmu-miR-329-3p, mmu-miR-1896, mmu-miR-712-5p, mmu-miR-3064-5p, mmu-miR-3470a, mmu-miR-129-2-3p, mmu-miR-129-1-3p, mmu-miR-331-3p, mmu-miR-362-3p, mmu-miR-3085-3p

microRNA set: regulation of acetylcholine uptake (GO:0051631)
